# glucose homeostasis

Organism: Xenopus laevis
Source: Gene Ontology annotations
Aspect: biological process
Evidence codes: IEA electronic annotation; ISS sequence or structural similarity

Any process involved in the maintenance of an internal steady state of glucose within an organism or cell.

Genes annotated directly (5):
- bglap.S (bone gamma-carboxyglutamate protein S homeolog): acts upstream of or within, ISS
- gck.L (glucokinase (hexokinase 4) L homeolog): acts upstream of or within, ISS; IEA
- stat3.L (signal transducer and activator of transcription 3 gene 1 L homeolog): acts upstream of or within, ISS
- stk11.L (serine/threonine kinase 11 L homeolog): acts upstream of or within, IEA; ISS
- stk11.S (serine/threonine kinase 11 S homeolog): acts upstream of or within, IEA

Further genes annotated to more specific terms (9):
foxk2.L, foxo1.L, hk1.L, hk3.L, hk3.S, hkdc1.L, hkdc1.S, pik3r1.S, usf1.S

Identifier: GO:0042593
Parent terms: is a carbohydrate homeostasis
Child terms with annotated genes: intracellular glucose homeostasis (10)
